Organism: Homo sapiens
Source: Enrichr library Virus-Host PPI P-HIPSTer 2020
Set type: human proteins that interact, or are predicted to interact, with a virus or viral protein
Resource: http://phipster.org/

Genes (108):
A8MT79, ADAMTSL1, ADGRA3, ALPK2, ALPK3, APP, ARHGEF4, ATM, B2M, BTN3A2, BTNL10P, CADM2, CD200R1, CD200R1L, CD300C, CD7, CD8A, CEACAM16, CEACAM21, CRTAM, CSNK2A1, DTX3, EGFR, EP300, EPHA7,
ESAM, EZR, FCRLA, FER, FGFR4, FLNA, FN1, GRB2, HEPACAM, HLA-A, HLA-B, HLA-C, HLA-DMA, HLA-DQB2, HLA-DRB1, HLA-DRB3, HLA-DRB4, HLA-H, ICOSLG, IFNA10, IFNA14, IFNA17, IFNA21, IFNA4, IFNA5,
IFNA6, IFNE, IFNW1, IGSF5, ITGA4, ITGB1, JAM2, KALRN, KAZALD1, KIR3DS1, LILRB1, LILRB2, LILRB5, LRRC24, LSAMP, MERTK, MUSK, MYBPHL, NRG2, PALLD, PDCD5, PDGFRL, PFAS, PPFIA4, PPP3CA,
PPP3CB, RAPH1, ROR2, SFN, SIGLEC6, SMAD3, SRC, SRPK2, STAT1, STAT3, TAPBPL, TMIGD1, TRB, TRBC2, TRDC, TRGC1, TRGC2, TRGV3, TRIB3, TTN, UBC, UBD, UNC5C, VARS1, VCAM1,
VCPIP1, VSIG10, YWHAB, YWHAE, YWHAG, YWHAH, YWHAQ, YWHAZ

Set: Cowpox virus CPXV212 protein (gene: CPXV212 CDS)
